# Poirier-Bienvenu neurodevelopmental syndrome

Organism: Homo sapiens
Source: Orphanet rare diseases and associated genes

Associated genes (1):
- CSNK2B (casein kinase 2 beta): disease-causing germline mutation(s), PMID:34740143

Identifier: ORPHA:689397
Parent terms: is a Multiple congenital anomalies/dysmorphic syndrome-intellectual disability; is a Monogenic disease with epilepsy; is a Genetic multiple congenital anomalies/dysmorphic syndrome-intellectual disability
